# positive regulation of apoptotic process involved in morphogenesis

Organism: Mus musculus
Source: Gene Ontology annotations
Aspect: biological process
Evidence codes: IDA direct assay; IGI genetic interaction

Any process that activates or increases the frequency, rate or extent of apoptotic process involved in morphogenesis.

Genes annotated directly (3):
- Notch1 (notch 1): involved in, IDA (results in morphogenesis of aortic valve; part of aortic valve morphogenesis; positively regulates endothelial cell apoptotic process) PMID:26491108; IDA (results in morphogenesis of pulmonary valve; part of pulmonary valve morphogenesis; positively regulates endothelial cell apoptotic process) PMID:26491108
- Tnfrsf1a (tumor necrosis factor receptor superfamily, member 1a): involved in, IGI with Tnfrsf1b (occurs in aortic valve; part of aortic valve development) PMID:26491108; IGI with Tnfrsf1b (occurs in pulmonary valve; part of pulmonary valve development) PMID:26491108
- Tnfrsf1b (tumor necrosis factor receptor superfamily, member 1b): involved in, IGI with Tnfrsf1a (occurs in aortic valve; part of aortic valve development) PMID:26491108; IGI with Tnfrsf1a (occurs in pulmonary valve; part of pulmonary valve development) PMID:26491108

Further genes annotated to more specific terms (5):
B4galt1 Bax Cdkn2a Pml Vdr

Identifier: GO:1902339
Synonyms: up regulation of apoptotic process involved in morphogenesis; up-regulation of apoptotic process involved in morphogenesis; upregulation of apoptotic process involved in morphogenesis
Parent terms: is a positive regulation of apoptotic process involved in development
Regulates: positively regulates apoptotic process involved in morphogenesis
Child terms with annotated genes: positive regulation of apoptotic process involved in mammary gland involution (5)
